Gene set: L33
Species: Homo sapiens
Database: Harmonizome dataset CCLE Cell Line Gene CNV Profiles
Description: Human pancreatic cancer cell line. (BRENDA Tissue and Enzyme Source Ontology, BTO_0004571)
Set type: cell line
Association: gene-cell line associations by copy number variation of gene across cell lines
Measurement: copy number variation by microarray

High copy number (88):
C6orf52, KLHL7-DT, TFAP2A, TFAP2A-AS1, LINC00518, MIR5689, GCNT2, LOC730668, WNT7B, LINC00899, THOC3, FAHD2B, CCDC97, HNRNPUL1, TGFB1, AXL, CYP2S1, SLCO1B1, SLCO1A2, IAPP, SNTG1, USP17L8, TNNI3K, FPGT-TNNI3K, TMEM14B,
TMEM14C, MAK, SYCP2L, GCM2, APBA1, ELOVL2, ELOVL2-AS1, PAK1IP1, EDN1, MMP20, MMP7, MMP27, HIVEP1, ERVFRD-1, TMEM170B, SMIM13, NEDD9, CEP126, SPATA31C1, OR4F17, BIRC3, BIRC2, TMEM123, ADTRP, CADM2,
DHRS4L2, FAM66E, YAP1, CFAP300, DHRS4, LARGE1, CCL4L1, CCL4L2, STAG1, ANKRD36B, CCL3L1, CCL3L3, PLEKHG1, ASTN2, ZNF705B, SLCO1B7, SLC35G2, NCK1, CDKL4, LINC01002, ROPN1B, ACOT1, KRTAP4-9, TMEM184C, LCE3C,
PRMT9, KRTAP4-8, TMTC1, HEATR4, FAM30A, NOX5, ADAM6, LCE1D, PTPRR, CDC73, C17orf78, TADA2A, ACACA

Low copy number (735):
SLX9, HNRNPC, IRS4, CEP131, OR2L13, RSRC2, RCOR1, SERGEF, RNU6-76P, ZCCHC8, ZNF474, TPGS2, KRTAP4-12, SPMIP7, OLA1, MIR4273, KRTAP4-11, LOC389765, MRAP2, MAP7D1, KIAA1328, ZNF717, ZNF385B, GNAL, INCENP,
PVALEF, HSDL2, RPA4, DNAJC6, NUBPL, DCAF13, STK11, MTG1, SLC25A32, EEF1DP3, KIAA1671, BRAP, CTHRC1, INSC, VAV2, LIMCH1, GSTT4, EGF, CTDP1, ST3GAL6, ST3GAL6-AS1, CLDND1, OR5K2, GPR15, OR5K1,
OR5K4, OR5H6, OR5H2, DOCK4, SAP30L-AS1, FZD6, OR5K3, NOTCH1, TTC28, OR5H1, OR5H14, OR5AC2, OR5H15, GPR139, CPOX, CDC50CP, TFG, LNP1, TOMM70, TBC1D23, HSF2BP, IQCJ, NEGR1-IT1, LINC00879, CHL1,
RIOX2, GABRR3, CRYBG3, ARL6, MKRN1, NDUFB2-AS1, NDUFB2, ADCK2, PRSS37, OR9A4, CLEC5A, MRPS33, TMEM45A, NIT2, KDM7A, KDM7A-DT, OR2F1, OR2F2, OR6B1, ANKS1B, KLRG2, CLEC2L, FMC1, IFT56, TMEM213,
ZC3HAV1L, LUC7L2, FMC1-LUC7L2, LOC100129148, ZC3HAV1, TRIM24, MIR4468, AKR1D1, MIR490, DAP3, MSTO2P, KDM6A, OR2A5, ZYX, FAM131B, KEL, OR6W1P, SOFU1, OR6V1, TRPV5, OR9A2, EPHB6, TAS2R40, GSTK1, TMEM139,
CASP2, CLCN1, OR2A25, OR2A12, OR2A2, OR2A14, NSUN3, DHFR2, LINC01000, TAS2R60, TAS2R41, ARHGEF34P, OR2A7, SVOPL, EPHA1, DENND2A, SLC37A3, WEE2-AS1, WEE2, DENND11, SSBP1, TAS2R4, TAS2R3, TAS2R5, STX19,
TAS2R38, MOXD2P, MIR3921, COL8A1, PRSS58, PODXL, KIAA1549, UBN2, CYP19A1, AKR1B1, ATP6V0A4, LUZP6, MTPN, CYREN, TMEM140, FGF13, COL5A1, CALD1, MNX1-AS1, MNX1, DCBLD2, TRPV6, BPGM, AKR1B10, AKR1B15,
LOC100130880, CREB3L2, MIR153-2, AGK, FAM180A, LOC93432, STRA8, THY1, RNF26, C1QTNF5, MFRP, USP2-AS1, USP2, NOBOX, MCAM, FLJ40288, SIDT2, WDR91, PROS1, APOA4, AGBL3, MIR5707, UBE3C, NALCN, SLC35B4,
CTAGE6, PTN, RAB19, DNAJB6, STMP1, MIR595, ARL13B, SMCO2, MAPK10, CBL, REPIN1, RARRES2, ZNF775, LOC728743, LINC00996, LRRC61, ZBED10P, GIMAP8, GIMAP7, GALNT10, GARIN1A, KCP, LOC100130705, ATP6V1F, MIR96,
RNA5SP244, MIR182, MIR183, UBE2H, SMKR1, IRF5, CALU, CCDC136, OPN1SW, NRF1, ARHGEF5, GIMAP4, GIMAP6, GIMAP1, GIMAP5, GIMAP1-GIMAP5, GIMAP2, TMEM176A, TMEM176B, KCNH2, ASIC3, ABCB8, HIPK2, TMUB1, GRK5,
MIR335, MEST, MESTIT1, CEP41, CPA1, KLF14, CPA2, KLHDC10, SSMEM1, CPA5, TSGA13, TMEM209, COPG2, MIR29A, MIR29B1, ATXN2, APOA5, ZPR1, SIK3-IT1, APOC3, GBX1, ASB10, PRKAG2-AS1, FABP5P3, LINC01003,
WDR86-AS1, CRYGN, MIR3907, WDR86, RHEB, SMARCD3, CHPF2, MIR671, ABCF2, SLC13A4, ZNF786, ZNF425, ZNF398, ZNF467, KRABD3, SSPOP, RPH3AL, ZNF777, ZNF746, ZNF783, ZNF212, INSIG1, CNPY1, SHH, TSPAN33,
SMO, LOC407835, TPI1P2, TNPO3, PAXIP1-DT, HTR5A-AS1, PAFAH1B2, ACTR3C, TAS2R39, PIP, HILPDA, IMPDH1, PRRT4, RBM28, MGC27345, FASTK, AOC1, CPA4, ZC3HC1, IQCJ-SCHIP1, BUD13, DGKI, APOA1, LAMB1, DLD,
DUS4L, CBLL1, PRKAR2B, SLC26A4-AS1, HBP1, PCYT1B, DIAPH2, LOC349160, LINC00689, CIMAP1B, XRCC2, NUB1, LEP, C7orf33, ZNF282, ABI3BP, RNF32, RNF32-DT, ADGRG7, EN2, CMSS1, FILIP1L, ESYT2, LOC155060, PARP12,
PAXIP1-AS2, PAXIP1, STRIP2, LOC285889, AHCYL2, LINC00244, HTR5A, PDIA4, LINC02903, GALNT11, CHRM2, THAP5, DNAJB9, FSCN3, PAX4, ARF5, GCC1, LRRC4, SND1-IT1, PIK3CG, CCDC71L, PNPLA8, FLNC, DYNC2I1, BCAP29,
ST7-AS1, ST7-OT3, ST7-OT4, WNT2, ASZ1, CAPZA2, BRAF, ACTR3B, LMBR1, CNOT4, MIR129-1, MIR593, AGAP3, ANKRD7, PMPCB, SLC26A5, PSMC2, DNAJC2, ZNF800, MIR592, ZNF767P, NECTIN1, TBXAS1, LHFPL3-AS2, LINC01004,
METTL2B, SLC26A4, LHFPL3-AS1, SLC4A2, CDK5, ATG9B, GPR22, EPHA6, LOC100506585, KMT2E-AS1, TPK1, LINC00900, RINT1, EFCAB10, PTPRN2, ST7-AS2, CFTR, HEPACAM, HEPN1, LRGUK, SPA17, HYAL6P, HYAL4, LMOD2, ASB15,
TMEM229A, SPAM1, NDUFA5, TAS2R16, VSIG2, NRGN, ESAM, CTTNBP2, KMT2E, ROBO4, LINC-PINT, FEZF1-AS1, FEZF1, NRN1, SLC26A3, COG5, CDHR3, MIR548F4, CAV2, CAV1, SIK3, CCDC15, CUL1, SMR3A, WASL,
IQUB, MSANTD2, SYPL1, LAMB4, ROBO3, NUP205, LOC154872, FAM217A, FAM50B, WNT16, ATXN7L1, GALNTL5, BTBD17, GPR142, SND1, RNF133, RNF148, ORC5, PPP1R3G, MIR3691, SLC13A1, TES, TMEM218, CHCHD3, KMT2C,
CPED1, ING3, GARIN1B, ECI2, PRP4K, PIP5K1P1, BLOC1S5, EEF1E1-BLOC1S5, EEF1E1, SCARNA27, TSPAN12, GRHL2, SRPK2, MDFIC, NCAPG2, TBC1D12, ATP6V0E2, GPHN, KIF19, FEZ1, RPP40, TUBB2B, LINC01011, TUBB2A, LOC100507194,
NQO2, HTATSF1P2, BPHL, RIPK1, PTPRZ1, NAMPT, LY86, INPP5A, POT1, SLC35B3, HULC, CTAGE15, GPR37, TEX56P, TMEM168, LSMEM1, SMIM30, GPR85, HELLS, TXNDC5, ZNF862, HYLS1, PUS3, PATE4, STT3A,
ACRV1, CHEK1, PATE1, PATE2, PATE3, MIR3666, EIF3IP1, ATP6V0E2-AS1, AASS, MKLN1, CDYL, MIR4645, SERPINB9, SERPINB9P1, SERPINB6, GSTT2B, SNRNP48, MIR3167, KIRREL3-AS3, RBM33, ARHGEF35, EZH2, BMP6, SSR1, CAGE1,
RREB1, RIOK1, IFRD1, DDX25, RPUSD4, SRPRA, SIRAL1, FOXRED1, EI24, CADPS2, GSEC, EPHA1-AS1, LOC643923, ALKBH8, DSP, SNTN, CDON, ST7, TIRAP, ST3GAL4, LOC100132078, LINC00960, FRG2C, SLN, SLC35F2,
C11orf87, TCAF1, MIR3136, NEGR1, DACH2, KIRREL3-AS2, PSMD6-AS2, PSMD6, MIR1324, SERPINB1, PXDC1, SLC37A2, PRICKLE2-AS3, ADAMTS15, PRICKLE2-AS2, LINC00994, PRICKLE2-AS1, UBA3, DCPS, ZBTB44, ARL6IP5, ACAT1, PPP1R3A, ELMOD1, ST14,
TCAF2, MIR4491, POGLUT3, LOC154761, FOXP2, MIR4272, COLCA1, POU2AF3, NFRKB, APLP2, TMEM45B, TMF1, PRDM10-DT, POU2AF2, FDX1, RDX, SHQ1, LY86-AS1, LYRM4, PROK2, GPR27, PRDM10, ARHGAP20, WRNIP1, THOC7,
C3orf49, PRICKLE2, LOC100506207, LMOD3, LSM8, LINC01600, MIR34B, MIR34C, LAYN, HOATZ, SENCR, KCNJ1, PRKAG2, CUL5, POU2AF1, ATM, ZNF277, VIPR2, NPAT, TYR, FOXC1, DDX10, ZC3H12C, F13A1, GXYLT2,
LINC00870, FLI1, FAR2P2, KCND2, RIMS2, SPATA19, SAMTOR, KCNJ5-AS1, SNX19, TEX12, IL18, PIH1D2, NKAPD1, C11orf65, KBTBD8, FAM3C, CEP15, FEZF2, ARHGAP32, USP17L4, FDXACB1, CRYAB, C11orf52, DLAT, DIXDC1,
HSPB2, HSPB2-C11orf52, ADAMTS8, USP17L1, SYNPR-AS1, BTG4, ALG9, PPP2R1B, THYN1, ACAD8, JAM3, VPS26B, KCNJ5, EXPH5, RAB39A, BCO2, TIMM8B, PLET1, SDHD, BARX2, PTPRG-AS1, PTS, CFAP68, TFEC, EBLN2,
HUS1B, IRF4, FOXQ1, FOXF2, GLB1L3, SIK2, NCAPD3, MIR4697, IGSF9B, MIR1284, EIF4E3, RYBP, LINC00698, EOGT, MAGI1-AS1, IL1RAPL1, MET, SNX29, MIR3920, POU1F1, CHMP2B, MIR4795, TBC1D5, B3GAT1, ADAMTS9-AS2,
LHFPL3, PPP4R2, EXOC4, ANKK1, ATXN7, HTR1F, TMPRSS5, NCAM1-AS1, RELN, NOS3
